Organism: Caenorhabditis elegans
Source: WormEnrichr library GO Biological Process AutoRIF
Set type: genes linked to the term through PubMed papers that mention both

Genes (68):
- F46C5.9 (WD_REPEATS_REGION domain-containing protein)
- unc-63 (Acetylcholine receptor subunit alpha-type unc-63)
- acn-1 (Inactive angiotensin-converting enzyme-related protein)
- mab-10 (NAB transcription cofactor mab-10)
- kin-20 (Casein kinase I isoform delta)
- F15E6.3 (Glycine-rich cell wall structural protein)
- cdk-1 (Cyclin-dependent kinase 1)
- col-38 (Cuticle collagen 38)
- lin-12 (lin-12/Notch intracellular domain)
- rde-1 (Piwi domain-containing protein)
- lig-4 (DNA ligase IV)
- ceh-14 (LIM/homeobox protein ceh-14)
- alg-2 (Protein argonaute-1)
- col-138 (Nematode cuticle collagen N-terminal domain-containing protein)
- lin-66 (GATA-type domain-containing protein)
- daf-12 (Nuclear hormone receptor HR3;Nuclear hormone receptor family member daf-12)
- col-63 (Nematode cuticle collagen N-terminal domain-containing protein)
- lin-46 (MoeA N-terminal and linker domain-containing protein)
- arl-1 (ADP-ribosylation factor-like protein 1)
- egl-18 (Putative transcription factor egl-18)
- rme-8 (J domain-containing protein)
- lin-28 (Protein lin-28)
- cki-1 (Cyclin-dependent kinase inhibitor 1)
- alg-1 (Protein argonaute-1)
- lin-29 (C2H2-type domain-containing protein;Zinc finger transcription factor lin-29)
- col-49 (Cuticle collagen 49)
- nhr-23 (Nuclear hormone receptor family member nhr-23)
- lin-3 (EGF-like domain-containing protein;Protein lin-3)
- unc-5 (Netrin receptor unc-5)
- nob-1 (Homeobox protein nob-1)
- cdc-42 (Cell division control protein 42 homolog)
- lro-1 (Lysosome-Related Organelle protein)
- daf-2 (Insulin-like receptor subunit beta;Protein kinase domain-containing protein;receptor protein-tyrosine kinase)
- lit-1 (Serine/threonine kinase NLK)
- ceh-20 (Homeobox protein ceh-20)
- dmd-3 (Doublesex- and mab-3-related transcription factor dmd-3)
- lim-6 (LIM/homeobox protein lim-6)
- lin-42 (PAS domain-containing protein;Period protein homolog lin-42)
- blmp-1 (B lymphocyte-induced maturation protein 1 homolog)
- lin-41 (Protein lin-41)
- dre-1 (F-box domain-containing protein;F-box protein dre-1)
- sea-2 (Signal element on autosome protein 2)
- apl-1 (Amyloid-beta-like protein)
- col-19 (Cuticle collagen 19)
- hbl-1 (C2H2-type domain-containing protein;Hunchback-like protein)
- daf-16 (Forkhead box protein O)
- ins-33 (INSulin related)
- php-3 (Homeobox protein php-3)
- nhl-2 (B box-type domain-containing protein)
- ced-3 (Cell death protein 3 subunit p17)
- cki-2 (Cyclin-dependent kinase inhibitor domain-containing protein)
- elt-3 (Transcription factor elt-3)
- elt-1 (GATA-type domain-containing protein;Transcription factor elt-1)
- ain-1 (ALG-1 INteracting protein)
- mab-3 (Protein male abnormal 3)
- rbg-3 (Rab-GAP TBC domain-containing protein)
- nmy-1 (Myosin-11)
- disl-2 (DIS3-like exonuclease 2)
- lin-39 (Homeobox protein lin-39)
- elt-6 (Transcription factor elt-6)
- ref-2 (Zinc finger transcription factor ref-2)
- nmy-2 (Myosin-11)
- lin-14 (Protein lin-14)
- lea-1 (Plant Late Embryo Abundant (LEA) related)
- nhr-25 (Nuclear hormone receptor family member nhr-25)
- sel-7 (Putative transcription factor sel-7)
- lag-2 (Protein lag-2)
- col-17 (COLlagen)

Gene set: regulation of development, heterochronic (GO:0040034)
